HP_PALPEBRAL_THICKENING
Homo sapiens, MSigDB 2026.2.Hs, Human Phenotype Ontology

Palpebral thickening. An increased thickness of the eyelid not related to acute inflammation. []

Exact source: HP:0030939

Members (8):
- BRAF (B-Raf proto-oncogene, serine/threonine kinase)
- MAP2K1 (mitogen-activated protein kinase kinase 1)
- TASP1 (taspase 1)
- KRAS (KRas proto-oncogene, GTPase)
- NAA10 (N-alpha-acetyltransferase 10, NatA catalytic subunit)
- MAP2K2 (mitogen-activated protein kinase kinase 2)
- DPYD (dihydropyrimidine dehydrogenase)
- ANTXR1 (ANTXR cell adhesion molecule 1)
